# Small Seminal Vesicle MP:0001157

Organism: Mus musculus
Source: Enrichr library MGI Mammalian Phenotype Level 4 2024
Set type: genes associated with a phenotype
Resource: http://www.informatics.jax.org/

Genes (67):
- Adra1b (adrenergic receptor, alpha 1b)
- Agpat5 (1-acylglycerol-3-phosphate O-acyltransferase 5)
- Amelx (amelogenin, X-linked)
- Angpt2 (angiopoietin 2)
- Arb2a (ARB2 cotranscriptional regulator A)
- Atp8b1 (ATPase, class I, type 8B, member 1)
- Bckdha (branched chain ketoacid dehydrogenase E1, alpha polypeptide)
- Bmal1 (basic helix-loop-helix ARNT like 1)
- Bmpr1b (bone morphogenetic protein receptor, type 1B)
- Btbd18 (BTB domain containing 18)
- Cacna2d2 (calcium channel, voltage-dependent, alpha 2/delta subunit 2)
- Cd27 (CD27 antigen)
- Cga (glycoprotein hormones, alpha subunit)
- CGB1
- Dach2 (dachshund family transcription factor 2)
- Dnaja1 (DnaJ heat shock protein family (Hsp40) member A1)
- Dpy19l1 (dpy-19 like C-mannosyltransferase 1)
- Ecscr (endothelial cell surface expressed chemotaxis and apoptosis regulator)
- Egr1 (early growth response 1)
- Fbrsl1 (fibrosin-like 1)
- Fkbp4 (FK506 binding protein 4)
- Fshr (follicle stimulating hormone receptor)
- Gdf7 (growth differentiation factor 7)
- Gja10 (gap junction protein, alpha 10)
- Gnrh1 (gonadotropin releasing hormone 1)
- Gnrhr (gonadotropin releasing hormone receptor)
- Golph3 (golgi phosphoprotein 3)
- Gpatch4 (G patch domain containing 4)
- Gpr155 (G protein-coupled receptor 155)
- Grtp1 (GH regulated TBC protein 1)
- Hook2 (hook microtubule tethering protein 2)
- Hoxa13 (homeobox A13)
- Irag1 (inositol 1,4,5-triphosphate receptor associated 1)
- Kcnn4 (potassium intermediate/small conductance calcium-activated channel, subfamily N, member 4)
- Kiss1r (KISS1 receptor)
- Klhl6 (kelch-like 6)
- Lasp1 (LIM and SH3 protein 1)
- Lbr (lamin B receptor)
- Ldb3 (LIM domain binding 3)
- Lepr (leptin receptor)
- Lhcgr (luteinizing hormone/choriogonadotropin receptor)
- Lhx3 (LIM homeobox protein 3)
- Lhx5 (LIM homeobox protein 5)
- Lsm8 (LSM8 homolog, U6 small nuclear RNA associated)
- Mboat7 (membrane bound O-acyltransferase domain containing 7)
- Mmp20 (matrix metallopeptidase 20 (enamelysin))
- Mogat2 (monoacylglycerol O-acyltransferase 2)
- Mvk (mevalonate kinase)
- Nkx3-1 (NK3 homeobox 1)
- Parp1 (poly (ADP-ribose) polymerase family, member 1)
- Pdcd7 (programmed cell death 7)
- Pdxdc1 (pyridoxal-dependent decarboxylase domain containing 1)
- Pfkm (phosphofructokinase, muscle)
- Ptch1 (patched 1)
- Rln1 (relaxin 1)
- Rpl12 (ribosomal protein L12)
- Safb (scaffold attachment factor B)
- Slc10a1 (solute carrier family 10 (sodium/bile acid cotransporter family), member 1)
- Slc29a3 (solute carrier family 29 (nucleoside transporters), member 3)
- Sox14 (SRY (sex determining region Y)-box 14)
- Spred1 (sprouty protein with EVH-1 domain 1, related sequence)
- Srd5a2 (steroid 5 alpha-reductase 2)
- Star (steroidogenic acute regulatory protein)
- Tmem248 (transmembrane protein 248)
- Txndc5 (thioredoxin domain containing 5)
- VNN3P
- Wdr62 (WD repeat domain 62)
